# phagocytic cup

Organism: Sus scrofa
Source: Gene Ontology annotations
Aspect: cellular component
Evidence codes: IBA biological aspect of ancestor; IEA electronic annotation; ISS sequence or structural similarity

An invagination of the cell membrane formed by an actin dependent process during phagocytosis. Following internalization it is converted into a phagosome.

Genes annotated directly (6):
- MEGF10 (multiple EGF like domains 10): is active in, IBA | located in, IEA
- ARHGAP25 (Rho GTPase activating protein 25): is active in, IBA | located in, IEA
- AIF1 (allograft inflammatory factor 1): located in, IEA; ISS
- RACK1 (receptor for activated C kinase 1): located in, ISS; IEA
- RAB11FIP2 (RAB11 family interacting protein 2): is active in, IBA | located in, IEA
- BIN2 (bridging integrator 2): colocalizes with, IBA; IEA | located in, IEA

Genes annotated directly: located in, IEA (15):
ABCA7, MYO1G, CORO1A, AGER, ANXA1, TICAM2, TNF, PEAR1, SH3BP1, DNM3, AIF1L, TLR4, DNM2, CDC42SE2, ADGRB1

Identifier: GO:0001891
Parent terms: is a cellular anatomical structure; part of plasma membrane
